Organism: Homo sapiens
Source: GenCC gene-disease validity submissions

Genes (3):
- LONP1 (lon peptidase 1, mitochondrial): limited (autosomal dominant, Ambry Genetics); limited (autosomal dominant, G2P) PMID:34547244
- SLIT3 (slit guidance ligand 3): moderate (autosomal recessive, PanelApp Australia) PMID:33933663
- SIN3A (SIN3 transcription regulator family member A): limited (autosomal dominant, Ambry Genetics)

Disease: congenital diaphragmatic hernia
Identifier: MONDO:0005711
